Organism: Xenopus tropicalis
Source: Alliance of Genome Resources disease annotations
Evidence codes: IEA electronic annotation

Associated genes (1):
- cryab (crystallin alpha B): implicated via orthology, IEA based on CRYAB (Hsa), Cryab (Mmu)

Disease: cataract 16 multiple types
A cataract that has material basis in heterozygous or homozygous mutation in the CRYAB gene on chromosome 11q.
Identifier: DOID:0110250
Synonyms: CATARACT, CONGENITAL LAMELLAR; CTRCT16
Parent terms: is a autosomal dominant disease; is a autosomal recessive disease; is a cataract
